Cell type: Ery, Thymus
Species: Homo sapiens
Database: singleCellBase
Papers: A cell atlas of Human thymic development defines T cell repertoire formation
Tissue: Thymus

Markers, PMID 32079746 (20):
KLF1 FECH GYPB APOC1 HBG1 AHSP MYC GYPC FAM178B SLC25A37 HBA1 HBB HBM HBZ SNCA HBG2 HBA2 GYPA BLVRB ALAS2
